# histone methyltransferase inhibitor activity

Organism: Macaca mulatta
Source: Gene Ontology annotations
Aspect: molecular function
Evidence codes: IEA electronic annotation

Binds to and stops, prevents or reduces the activity of a histone methyltransferase.

Genes annotated directly (1):
- EZHIP (EZH inhibitory protein): enables, IEA

Identifier: GO:0180000
Parent terms: is a enzyme inhibitor activity
